Gene set: tubulin complex
Species: Homo sapiens
Database: Harmonizome dataset COMPARTMENTS Text-mining Protein Localization Evidence Scores
Description: A heterodimer of tubulins alpha and beta that constitutes the protomer for microtubule assembly. (Gene Ontology, GO_0045298)
Set type: cellular component
Association: protein-cellular component associations from automated text-mining of biomedical literature
Measurement: association by text-mining

Genes (162):
TUBA1A, TUBB, MZT1, TTL, TUBB2B, TUBD1, TUBE1, TUBGCP4, TUBB2A, TUBG1, CCT5, STMN4, TUBA4A, TUB, TUBB1, SNORA29, CCT8, TUBG2, HDHD5, PFDN6, TUBA8, MZT2A, MZT2B, TEKT1, MAPT,
TTLL10, TUBA1C, PTMS, VPS72, TEKT2, MAP2, PTGR2, NEFM, CCT4, DEPDC1, ARL2, TTLL8, TTLL4, TUBB4B, GOLGA7, TTLL12, MAP4, ACTB, ATP5PB, ACTG1, TEKT3, DNM2, CDC42EP3, SIRT2, GORASP2,
TTLL7, MAP1B, MC1R, TEKT4, ATP5PD, RBMY1F, TUBB6, HSPD1, CDK5RAP2, GAPDH, STMN1, TTLL1, AGBL4, PFDN5, BRSK1, TBCB, RBMY1J, NEDD1, OLA1, CALM2, CALM1, IK, CKAP5, DYNC1H1, CALM3,
NME7, HDAC6, FGF13, VBP1, PDCL, MAPRE1, PDE4DIP, PAFAH1B1, CLIP1, SEPTIN12, CCT7, DPYS, CCT6A, TUBA1B, DNAH12, DNAH14, CCT3, PDIA4, PTPN9, NEFH, PEA15, SSX2IP, DNAH5, INA, DPYSL2,
S100A6, HSPA4, HTRA1, ASCC3, KIF1A, AGPS, SKA1, RBBP5, KIF11, CSNK1D, RPS20, CNTROB, FLVCR2, CDK1, GFRA1, GOLGA2, CFAP20, PDCD5, FXYD3, TRO, DNAH9, ETF1, SPSB1, NEK6, RPL8,
CNTN6, MBP, PLAA, ZNF77, DDX19B, LRRK2, CEP192, ATP5F1A, MMD, KIF5B, CLASP1, TRIM32, GBP1, NCOA6, E2F6, PTOV1, RAB18, GDAP1, PDIA6, CIRBP, IQGAP1, KIF5C, RPL7A, AKT3, BIRC2,
APC, JAM3, MYH9, MTO1, DCD, CPAP, TXNL1, BAG6, PPP3R1, DCTN1, RAP1GAP, TP53
